Organism: Homo sapiens
Source: Enrichr library Rummagene transcription factors
Set type: gene sets mined from supplementary tables of open-access papers
Resource: https://rummagene.com/

Genes (864):
ABCA8, ABCA9, ABHD13, ABHD4, ABHD6, ACTA2, ACYP1, ADAMTS16, ADCY8, ADGRA2, ADGRG2, ADGRL2, ADGRL4, ADI1, ADORA2A, ADPRM, ADRA2C, ADRB1, ADRB3, ADTRP, AFF1, AGFG1, AHR, AIFM2, AK3,
AKAP9, AKR1C1, AKR1C2, AKR1C3, AKR1C4, ALDH16A1, ALLC, ALX3, AMPD2, AMPD3, ANKRD12, ANKRD22, ANKRD37, ANKRD7, ANLN, AP4M1, APBB1, APCDD1, ARFGEF2, ARFIP2, ARHGAP27, ARID5B, ARL11, ARL4A, ARL5A,
ARX, ASAP1, ASIC2, ASS1, ATF3, ATG16L1, ATG3, ATG5, ATOH8, ATP1A1, ATP1A2, ATP1A4, ATP5MC1, ATP8B1, ATXN7L1, BAIAP3, BASP1, BATF3, BAZ2B, BCAT1, BCL2, BFSP2, BIN1, BMP8A, BMP8B,
BMPR1A, BRI3BP, C1QTNF2, C6, CAB39L, CACNA1H, CACNA2D1, CACNB2, CACNB4, CACNG3, CADM4, CADPS2, CALM1, CAMK1G, CAPG, CAPRIN1, CASQ1, CAST, CAV1, CAV2, CAVIN3, CBX1, CCDC110, CCDC157, CCDC175,
CCDC182, CCDC186, CCDC7, CCDC71L, CCDC80, CCDC88C, CCKAR, CCNA1, CCND1, CCNJL, CCNY, CD180, CD1D, CD302, CDC37L1, CDC42BPA, CDCA7L, CDH4, CDH8, CDK14, CDK5RAP3, CEACAM1, CEACAM21, CEACAM5, CEACAM6,
CEACAM7, CENPQ, CER1, CFAP69, CFAP97, CGGBP1, CHN2, CILP, CLDN1, CLDN14, CLDN16, CLEC3B, CLIP1, CLMP, CLTC, CNPY4, COA6, COL9A1, COLEC11, COPS5, COPS6, COPZ2, CPA2, CPA4, CPA5,
CPB2, CPVL, CREM, CRPPA, CSPP1, CSRNP3, CSRP1, CTH, CTSC, CUEDC1, CYRIA, CYYR1, DAB2IP, DACH1, DAD1, DAPK1, DAW1, DBX2, DCAF5, DCAF8, DCC, DCTD, DCTN6, DENND1A, DENND3,
DEPDC7, DGKD, DGLUCY, DHX37, DHX40, DIAPH3, DIP2B, DLG2, DLGAP1, DLST, DLX5, DLX6, DMBT1, DMRTC2, DNAH9, DNAI3, DNAJC24, DNASE1L3, DRC9, DROSHA, DUOX1, DUOX2, DUOXA1, DUOXA2, DUSP19,
DUSP6, DYTN, ECHDC3, EDN3, EDNRB, EFHC2, EFR3B, EIF2B2, EIF4EBP1, ELAC2, ELF2, ELMOD3, EPC1, EPHA5, EPM2AIP1, ERLIN2, ETHE1, EVX2, EXD2, EXOSC7, F13A1, F2R, F2RL2, F9, FABP6,
FADD, FAM124A, FAM13C, FAM180A, FASTKD2, FBLN7, FCGBP, FCGRT, FDX1, FEZF1, FGF1, FGF19, FGGY, FHL3, FILIP1, FIP1L1, FLT3LG, FNBP1, FNDC3B, FOCAD, FOXI1, FOXP1, FREM1, FRZB, FTMT,
FZD1, G0S2, GAB2, GAB4, GADL1, GAL3ST4, GALNT16, GARIN4, GATA6, GDF15, GFRA1, GFY, GIP, GLYATL3, GNA14, GNAT2, GNAT3, GNPNAT1, GORAB, GOT1L1, GPC2, GPR107, GPR174, GPR68, GRHPR,
GRIP1, GRXCR2, GSTM1, GSTM2, GSTM3, GSTM4, GSTM5, GUCY1A2, GXYLT2, H1-2, H1-3, H1-4, H1-6, H2AC4, H2AC8, H2BC5, H3C13, H3C14, H3C15, H4C1, H4C11, H4C12, H4C13, H4C14, H4C15,
H4C16, H4C2, H4C3, H4C4, H4C5, H4C6, H4C8, H4C9, H6PD, HES1, HFE, HLCS, HLF, HMCN1, HMGB1, HMGXB3, HOMER1, HOOK1, HOXD10, HOXD11, HOXD12, HOXD13, HOXD3, HOXD4, HOXD8,
HOXD9, HPGDS, HPX, HRC, HSD11B1, HSPA13, HSPA4L, HTR1F, HTR3A, HTRA1, HTT, IBTK, ICA1, IER2, IGDCC3, IGF2BP1, IGFN1, IGSF8, IL1RAP, IL21R, IL33, IL4R, INPP5A, INSYN2B, IPO5,
IQGAP2, IRAG1, IRF2BPL, IRGQ, IRS1, ISYNA1, ITGB2, JAKMIP2, JCAD, KATNAL1, KCNA10, KCNA2, KCNA3, KCNC4, KCNE4, KCNJ10, KCNJ9, KCNK18, KDSR, KIAA1217, KIRREL1, KLF15, KRT1, KRT4, KRT76,
KRT77, KRT78, KRT79, KRTAP2-1, KRTAP2-2, KRTAP2-3, KRTAP2-4, KRTAP4-1, KRTAP4-11, KRTAP4-12, KRTAP4-3, KRTAP4-5, KRTAP4-6, KRTAP4-7, KRTAP9-2, KRTAP9-3, KRTAP9-4, KRTAP9-6, KRTAP9-7, KRTAP9-8, KRTAP9-9, LAD1, LAMA4, LAMB3, LAMC1,
LAMC2, LAMTOR4, LCP1, LDB3, LECT2, LEPROTL1, LGR5, LIG4, LIN7B, LINGO1, LIPI, LIPM, LLPH, LMO2, LNPEP, LNPK, LPIN1, LPP, LRCH3, LRFN2, LRP1B, LRP2BP, LRP6, LRRC25, LRRC63,
LRRC72, LRRC8C, LRRC8D, LSM4, LTO1, LYL1, LYPD3, LYPD4, LYVE1, LYZL1, LYZL2, MAB21L3, MACF1, MACROH2A2, MAGI1, MAN2A1, MAP10, MAP3K14, MARCHF1, MARCHF7, MATCAP2, MBLAC1, MBOAT4, MCF2, MCM7,
MCOLN2, MCOLN3, MDH1B, ME1, MECOM, MED10, MED30, MEGF10, METTL22, METTL24, MFF, MFHAS1, MGARP, MKLN1, MLH1, MLH3, MLLT3, MMP1, MMP10, MMP12, MMP13, MMP16, MMP27, MMP3, MMP8,
MMUT, MRPL3, MRPL57, MRPS23, MTERF1, MTFP1, MTHFS, MTSS1, MYL12A, MYL12B, MYO10, MYO1B, MYOM1, MYOM2, NAA15, NACC1, NAPG, NAT10, NCKAP1, NCKAP5, NDUFC1, NDUFV2, NEFL, NEFM, NELL2,
NEUROD6, NFATC2, NFE2L1, NKAIN2, NKD2, NKIRAS1, NKX2-2, NMI, NMNAT2, NOS1AP, NOSIP, NPY1R, NPY5R, NR1D2, NRDC, NRG1, NRIP1, NSMCE1, NTM, NUP37, NWD1, OLFM1, OPN4, OR10G2, OR10G3,
OR2T2, OR2T29, OR2T35, OR2T4, OR2T5, OR4E1, OR4E2, OR51D1, OR51E1, OR51E2, OR51F1, OR52I1, OR52I2, OTOGL, OTUD1, PABPC4L, PAPPA, PARD3, PARP16, PARPBP, PCSK2, PDE1C, PDE4D, PDE4DIP, PDE6A,
PDE7B, PDLIM5, PDYN, PEA15, PGF, PGPEP1, PHETA1, PHF11, PHLDA3, PHLDB3, PHTF2, PIGP, PIH1D1, PINLYP, PIP4K2A, PIRT, PKHD1, PKP1, PLEKHG3, PLK4, PLPBP, PLPP6, PMCH, PMCHL1, PMCHL2,
PNPO, POMC, POU3F1, POU4F2, PPFIA1, PPFIA2, PPFIA3, PPM1J, PPP1R36, PPP1R42, PPP3CA, PRDM2, PRELID2, PREX1, PROM1, PROSER2, PRR12, PRR15L, PRRG2, PSG1, PSG3, PSG4, PSG6, PSG7, PSG8,
PSG9, PSMC4, PTH2, PTK2, PTK2B, PTTG1IP, PUS7, QTMAN, RAB11FIP1, RALGAPA2, RASA3, RASGRF2, RBM11, RBM43, RCBTB1, RCN3, RDX, RETNLB, RETSAT, RFPL4B, RGL1, RGS1, RGS13, RGS16, RGS2,
RGS8, RHAG, RHBDD1, RHOC, RIF1, RIPPLY3, RNASEH1, RNASEL, RNF141, RNF215, ROPN1, ROPN1B, ROR2, RP1, RPH3A, RPL13A, RPL15, RPL35A, RPP14, RPS11, RPS6KA2, RPS6KA5, RPS6KB1, RPS6KL1, RPS7,
RTKN2, RTN1, SAG, SAP18, SARAF, SARDH, SBSPON, SCARB1, SCFD2, SCO1, SEC14L2, SEC14L3, SEC14L4, SEC22B, SEM1, SEMA3A, SEMA3C, SEPTIN10, SERPINB12, SERPINB13, SERPINB3, SERPINB4, SERPINB5, SERPINE2, SETDB2,
SF3A1, SF3A3, SGIP1, SGPP2, SH2B3, SH2D1B, SH2D6, SH3PXD2A, SH3RF2, SHCBP1L, SHQ1, SHTN1, SIM2, SIN3B, SIRPA, SKA3, SLAIN1, SLC10A7, SLC12A7, SLC13A4, SLC17A7, SLC22A16, SLC24A3, SLC25A31, SLC25A4,
SLC26A2, SLC35A5, SLC35F3, SLC41A3, SLC6A17, SLCO5A1, SLK, SLX9, SMAD5, SMAD6, SMIM7, SMPD1, SNF8, SNX25, SORD, SOSTDC1, SOWAHC, SPATA31A1, SPATA31A3, SPATA31A5, SPATA31A6, SPATA31A7, SPATA31C1, SPATA31C2, SPATA31E1,
SPATA32, SPATA46, SPATA6L, SPATS1, SPHKAP, SPINK1, SPOCK1, SPRED2, SPRY2, SPRY4, SPSB1, SRFBP1, SRPK2, SSBP4, SSH2, SSMEM1, SSR3, ST3GAL5, STAG3, STAMBPL1, STARD13, STEAP1, STEAP1B, STEAP2, STMN4,
STMP1, STN1, STRIP1, SULF1, SYNPR, SYT6, TAF6, TAFA3, TAPT1, TARS1, TAS2R16, TBC1D15, TBC1D19, TCF12, TCF24, TCF4, TCP11L1, TDRD1, TDRD3, TEAD1, TENT2, TERB2, TERF1, TEX26, TGFBI,
TGM4, TGOLN2, TIMM10B, TIPARP, TKTL2, TLE4, TM4SF20, TMA16, TMEM114, TMEM14A, TMEM171, TMEM174, TMEM207, TMEM209, TMEM220, TMEM229A, TMEM238L, TMEM38A, TMEM47, TMEM60, TMEM9, TMPO, TNFAIP3, TNFAIP6, TNFSF13B,
TNNI1, TNNT2, TOX3, TP63, TPH2, TPSAB1, TPSB2, TPSG1, TRAF3IP3, TRAM2, TRANK1, TRAPPC14, TRIB1, TRIB2, TRIM3, TRIM35, TRIM68, TRMT1, TRMT9B, TRPM4, TSLIG3A, TSPAN8, TTC21B, TTC3, TUBD1,
UBC, UBE2I, UBE2QL1, UBE2Z, UBL4B, UFSP2, UMPS, UPB1, UPP2, USP6NL, UTP11, VAX1, VPS4B, VPS8, VWA2, XRCC1, XXYLT1, YPEL5, ZBTB16, ZBTB5, ZC2HC1C, ZC3H13, ZC3H8, ZCCHC8, ZDHHC20,
ZDHHC21, ZDHHC3, ZKSCAN1, ZNF3, ZNF326, ZNF365, ZNF423, ZNF428, ZNF575, ZNF703, ZNF704, ZNF831, ZSCAN21, ZZZ3

Gene set: PMC7608835-aba3058 Table S4.xlsx-EWS-FLI1 RING1B-Genes Containing RING1B EWSR1-FLI1 Enhancers FLI1
Study: PMC7608835
